Organism: Caenorhabditis elegans
Source: Alliance of Genome Resources curated wild-type expression

Genes expressed here (2):
- egl-18 (Putative transcription factor egl-18): (Nematoda Life Stage, in situ reporter) PMID:11532911
- elt-6 (Transcription factor elt-6): (Nematoda Life Stage, in situ reporter) PMID:11532911

Structure: MSaapaap
embryonic cell
Identifier: WBbt:0006169
Parent terms: is a embryonic cell
